2610020H08Rik
Mus musculus, miEAA, NPInter mature

microRNAs (2):
mmu-miR-216b-5p, mmu-miR-6901-5p
